Cell type: Tumor‐associated macrophage (TAM), Ovary, Granulosa cell tumor
Species: Homo sapiens
Database: CellMarker 2.0
Papers: Ovarian granulosa cell tumor characterization identifies FOXL2 as an immunotherapeutic target. JCI insight 2020 (PMID 32814714)
Tissue: Ovary
Condition: Granulosa cell tumor

Marker genes (3):
- HLA-DR: experiment (PMID 32814714)
- CD14 (CD14 molecule): experiment (PMID 32814714)
- ITGAX (integrin subunit alpha X): experiment (PMID 32814714)
